Bardet-Biedl syndrome 11
Mus musculus, Alliance of Genome Resources disease annotations

A Bardet-Biedl syndrome that has material basis in mutation in the TRIM32 gene on chromosome 9q33.

Identifier: DOID:0110133
Synonyms: BBS11
Parent terms: is a Bardet-Biedl syndrome
Evidence codes: IEA electronic annotation

Associated genes (1):
- Trim32 (tripartite motif-containing 32): implicated via orthology, IEA based on TRIM32 (Hsa)
